Gene list: negative regulation of DNA damage response, signal transduction by p53 class mediator (GO:0043518)
Species: Caenorhabditis elegans
Database: WormEnrichr library GO Biological Process 2018
Set type: genes annotated to a Gene Ontology biological process

Genes (10):
- abl-1 (F-actin binding domain-containing protein;Tyrosine-protein kinase;Tyrosine-protein kinase abl-1)
- cul-1 (Cullin-1)
- fsn-1 (F-box/SPRY domain-containing protein 1)
- ned-8 (Ubiquitin-like protein NEDD8)
- prmt-5 (Protein arginine N-methyltransferase 5)
- rbx-1 (RING-box protein 1)
- rfl-1 (NEDD8-activating enzyme E1 catalytic subunit)
- skr-1 (Skp1-related protein)
- ubc-12 (NEDD8-conjugating enzyme ubc-12)
- ula-1 (NEDD8-activating enzyme E1 regulatory subunit)
